microRNA set: ionotropic glutamate receptor activity (GO:0004970)
Species: Rattus norvegicus
Database: miEAA, GO Annotations indirect mature

microRNAs (3):
rno-miR-132-3p, rno-miR-139-5p, rno-miR-181a-5p
